Relations of Homo sapiens H3C3 in MSigDB transcription factor motif sets, through Pathway Commons

H3C3 has its expression controlled by POU2F1; POU3F2; REPIN1; TCF12; TFAP4; ZEB1.